# Polythiazide Action Pathway

Organism: Homo sapiens
Source: PathWhiz, Enrichment Map gene sets

Genes (31):
- SLC12A6 (solute carrier family 12 member 6)
- CLCNKA (chloride voltage-gated channel Ka)
- ATP1A3 (ATPase Na+/K+ transporting subunit alpha 3)
- ATP1A2 (ATPase Na+/K+ transporting subunit alpha 2)
- ATP1A1 (ATPase Na+/K+ transporting subunit alpha 1)
- NR3C2 (nuclear receptor subfamily 3 group C member 2)
- SCNN1B (sodium channel epithelial 1 subunit beta)
- SLC1A1 (solute carrier family 1 member 1)
- SLC6A20 (solute carrier family 6 member 20)
- SCNN1D (sodium channel epithelial 1 subunit delta)
- SLC38A4 (solute carrier family 38 member 4)
- SLC3A2 (solute carrier family 3 member 2)
- SLC7A5 (solute carrier family 7 member 5)
- ATP1B1 (ATPase Na+/K+ transporting subunit beta 1)
- SLC7A8 (solute carrier family 7 member 8)
- FXYD2 (FXYD domain containing ion transport regulator 2)
- SLC22A6 (solute carrier family 22 member 6)
- ATP1A4 (ATPase Na+/K+ transporting subunit alpha 4)
- ATP1B3 (ATPase Na+/K+ transporting subunit beta 3)
- ATP1B4 (ATPase Na+/K+ transporting family member beta 4)
- SLC14A2 (solute carrier family 14 member 2)
- SCNN1A (sodium channel epithelial 1 subunit alpha)
- SLC7A6 (solute carrier family 7 member 6)
- SLC12A1 (solute carrier family 12 member 1)
- SLC7A7 (solute carrier family 7 member 7)
- SLC12A3 (solute carrier family 12 member 3)
- SLC7A9 (solute carrier family 7 member 9)
- ATP1B2 (ATPase Na+/K+ transporting subunit beta 2)
- SCNN1G (sodium channel epithelial 1 subunit gamma)
- SLC22A2 (solute carrier family 22 member 2)
- SLC3A1 (solute carrier family 3 member 1)

Identifier: PW000326
